Anonychia congenita totalis
Homo sapiens, Orphanet rare diseases and associated genes

Identifier: ORPHA:94150
Parent terms: is a Isolated congenital anonychia

Associated genes (1):
- RSPO4 (R-spondin 4): disease-causing germline mutation(s), PMID:17914448
